Organism: Homo sapiens
Source: DSigDB
Evidence: PubChem bioassay activity

Targets (11):
- AHR (aryl hydrocarbon receptor): AhR Potency (uM) 27.306 uM; AhR Potency (uM) 29.4543 uM; Potency 34.3762 uM
- AR (androgen receptor): Potency 43.6412 uM; Potency 49.8602 uM; AR Potency (uM) 68.5896 uM; AR Potency (uM) 69.8471 uM
- CYP19A1 (cytochrome P450 family 19 subfamily A member 1): Potency 24.3365 uM; Potency 31.1995 uM
- CYP2C19 (cytochrome P450 family 2 subfamily C member 19)
- CYP2C9 (cytochrome P450 family 2 subfamily C member 9)
- ESR1 (estrogen receptor 1): Potency 27.8066 uM; ER Potency (uM) 41.6053 uM; ER Potency (uM) 66.0073 uM; Potency 68.5896 uM
- HSP90AA1 (heat shock protein 90 alpha family class A member 1): AC50_uM 0.195 uM
- NFE2L2 (NFE2 like bZIP transcription factor 2): Ratio Potency (uM) 54.4827 uM; Potency 54.4827 uM; Potency 61.1306 uM
- NR1I2 (nuclear receptor subfamily 1 group I member 2): Potency 22.3872 uM
- PTPN22 (protein tyrosine phosphatase non-receptor type 22)
- VDR (vitamin D receptor): Potency 50.1187 uM

Compound: PROPICONAZOLE
